Gene list: S45 mutants of beta-catenin aren't phosphorylated
Species: Homo sapiens
Database: Harmonizome dataset Reactome Pathways 2014
Link: http://www.reactome.org/PathwayBrowser/#/R-HSA-5358751
Set type: pathway

Genes (82):
AMER1, APC, AXIN1, AXIN2, BTRC, CSNK1A1, CTBP1, CTBP2, CTNNB1, CUL1, FRAT1, FRAT2, GSK3B, HDAC1, LEF1, PPP2CA, PPP2CB, PPP2R1A, PPP2R1B, PPP2R5A, PPP2R5B, PPP2R5C, PPP2R5D, PPP2R5E, PSMA1,
PSMA2, PSMA3, PSMA4, PSMA5, PSMA6, PSMA7, PSMA8, PSMB1, PSMB10, PSMB11, PSMB2, PSMB3, PSMB4, PSMB5, PSMB6, PSMB7, PSMB8, PSMB9, PSMC1, PSMC2, PSMC3, PSMC4, PSMC5, PSMC6, PSMD1,
PSMD10, PSMD11, PSMD12, PSMD13, PSMD14, PSMD2, PSMD3, PSMD4, PSMD5, PSMD6, PSMD7, PSMD8, PSMD9, PSME1, PSME2, PSME3, PSME4, PSMF1, RBX1, RPS27A, SKP1, TCF7, TCF7L1, TCF7L2, TLE1,
TLE2, TLE3, TLE4, TLE5, UBA52, UBB, UBC
